Organism: Homo sapiens
Source: Harmonizome dataset NURSA Protein Complexes
Set type: protein complex
Association: protein-protein complex associations by identification of protein in complex recovered using IP-MS
Measurement: protein complex by immuno-precipitation followed by mass spectrometry

Genes (368):
AHNAK, TUBA1C, GEMIN5, HSPA6, SCAF4, TOP2A, RPS8, GIMAP8, H2AC7, MAGED2, MAP2K2, CRYBG1, PFKP, EIF4G1, SMARCA4, SEPTIN10, PPP1CB, SEC16A, HNRNPK, PRKDC, CUL5, SMARCE1, TUBB2A, RACGAP1, ATXN2L,
STRN3, PHGDH, PDHX, DDB1, NCAPD3, MAP7, EFHD2, TUBB3, TUBB, GTF2I, MROH2B, SMC4, FASN, B4GALNT3, STK25, CHTF18, HLTF, EXOSC10, RFC2, RRM2, ATR, KCTD13, QARS, EPB41L2, U2AF1,
KIF2C, ACTG2, PPP1R12C, RPA1, HNRNPH1, PRDX1, CNOT1, RPA2, CAD, MAP3K4, NACC1, STRN4, MINK1, DDX3Y, FEN1, DYNLL2, ELOB, DDX20, DNM3, DYNC1H1, KARS1, IRAK1, ILF3, TUBB6, TRIOBP,
TNFAIP1, RPS3, IARS1, HNRNPF, N4BP3, YWHAG, RBBP5, EEF2, RPL7, NELFB, COPB1, SMARCC2, RFX5, SMC3, SCAF8, YWHAE, WDR5, RPS27A, DCD, PSMC6, MAD1L1, COPZ1, STAT5B, ZC3HAV1, ZSWIM5,
HNRNPU, DARS1, DIDO1, RPLP1, GEMIN4, KIF23, DST, SEPTIN8, SLC4A1AP, RIF1, LARS1, LIMS2, KPNB1, HEXB, RPL10, NTPCR, WTAP, CCDC91, KPNA1, UBE2Z, HAT1, SMC1A, PDCD10, DDX17, SIAH1,
RPS4Y2, RPL11, TUBA1B, PKD1L3, DGKA, NUMA1, DDX6, PUF60, CCT4, DDX19A, TNPO2, DNM1L, ARHGAP1, H2BC10, CSE1L, STRN, CEP131, PKM, SPR, PPP1R12A, CTNND1, DDX39A, TJP2, EEF1A2, RUVBL2,
SRRM2, GCN1, RAD50, PATL1, CCT7, DOCK6, SEPTIN6, NOXA1, PLOD3, IMPDH2, TBC1D1, LRRFIP2, XPO1, MOB1A, RPS4Y1, ARFGAP3, DNAJA1, EEF1A1, AHSA1, EHD4, ACTC1, FLNA, MSH2, DSP, DIAPH3,
GAPDH, TRIM28, SRPK1, PAPSS2, DLAT, ELOC, CCT2, INTS1, SHTN1, LOC100130283, NEK2, PDCD6IP, FHL3, CAPG, CENPI, CLTC, NR2C1, ACTL6A, CHD8, SEPTIN2, IQGAP1, MAP4K4, EIF4A2, GCC1, UACA,
WRNIP1, RUVBL1, ZBTB5, NFATC2IP, UBE2S, RPL19, GEN1, CCT3, RFC5, WDR82, CHAMP1, TUBA4A, VIM, MAP3K1, PCBP3, USP28, MOB4, SYNE2, FKBP15, GMPS, IGFBP3, CCT6A, TRIM33, CENPE, HSPA5,
CEP170, EIF4A3, PCBP4, GALNT8, MTA3, TKT, LDHA, C4B, ACTG1, GIGYF2, TLN1, SF3B1, SLTM, DHX15, CCT8, IPO9, TNIP1, ZNF326, RXRB, MARS1, MATR3, GATAD2A, MYH9, CDC5L, HEATR5A,
CPSF6, SETD1B, PTPN11, LMNA, HSPA2, RFC4, KCTD10, PTBP1, HSP90AB1, QKI, ANLN, API5, CTTNBP2NL, DNM2, DLST, CAND1, RBM39, SFPQ, UBA1, HNRNPM, SCRIB, SNX8, EXOSC7, WNK1, CKAP5,
HDAC1, DDX46, ANXA7, EPPK1, RBBP7, PDS5A, RPL13, POLDIP3, SLFN5, GATAD2B, TPI1, TUBB4B, DIAPH1, NDRG1, TP53BP1, FLYWCH2, NUFIP2, FLII, PABPC3, RPL4, FUBP1, TARBP1, PFN1, HSPA1B, HSP90AA1,
EPRS1, GPI, CCAR2, RARS1, SEPTIN9, SMARCAD1, XRCC6, NPM1, NIBAN2, TUBA3E, SEPTIN7, NONO, ARFGAP2, CCT5, TXN, GAK, PCBP2, YWHAB, DBT, ORC6, ENO1, HDAC2, MTA2, PCBP1, CHD4,
AFG2A, TRIP13, FANCI, HSPA8, NUCLEOLIN, EIF4A1, CRBN, HSPD1, H4C1, TJP1, PARP1, HCFC1, HSPB1, IPO5, EIF2AK1, MSH6, DNAH8, OXSR1, KIF11, NUDC, MAP2K1, AIMP2, UBA52, SMC2, KIFC1,
NR2C2, HDLBP, PCMTD1, TUBB7P, PDXDC1, PTBP2, PPP2R1A, HSP90B1, RPL7A, RPLP0, LRRFIP1, STAT3, PLIN3, OGDH, ANXA2, CCNB1, RFC3, RAVER1

Gene list: BL5892 (MAP4K4)
